Blattella germanica: curated Gene Ontology annotations
Source: UniProt-GOA
Evidence codes: ISS sequence or structural similarity; NAS non-traceable author statement

cytochrome-c oxidase activity (molecular function, GO:0004129)
- COI (Cytochrome c oxidase subunit 1): enables, ISS; enables, NAS PMID:8044176

mitochondrial inner membrane (cellular component, GO:0005743)
- COI: located in, ISS; located in, NAS PMID:8044176
